GO term: negative regulation of synapse organization
Species: Macaca mulatta
Database: Gene Ontology annotations
Description: Any process that stops, prevents or reduces the frequency, rate or extent of synapse organization.
Identifier: GO:1905809
Synonyms: down regulation of synapse development; down regulation of synapse organisation; down regulation of synapse organization; down-regulation of synapse development; down-regulation of synapse organisation; down-regulation of synapse organization
Parent terms: is a regulation of synapse organization; is a negative regulation of cellular component organization
Regulates: negatively regulates synapse organization
Child terms with annotated genes: negative regulation of synapse assembly (4); negative regulation of synapse maturation (2)
Aspect: biological process
Evidence codes: IEA electronic annotation

Genes annotated directly (1):
- MDGA2 (MAM domain containing glycosylphosphatidylinositol anchor 2): involved in, IEA

Further genes annotated to more specific terms (6):
- ARHGEF15 (Rho guanine nucleotide exchange factor 15)
- CBLN1 (cerebellin 1 precursor)
- EPHA7 (EPH receptor A7)
- NEUROD2 (neuronal differentiation 2)
- PTPN13 (protein tyrosine phosphatase non-receptor type 13)
- WNT5A (Wnt family member 5A)
